MSC (musculin)
Homo sapiens, ChEA3 tissue library, all tissues

Content: genes co-expressed with the factor in samples of this tissue

Co-expressed genes (300):
MMP19, ICAM1, CD40, TNIP1, TRAF1, SPHK1, LILRB4, PLAUR, SLC2A6, SRC, GPR84, EHD1, SLAMF7, NFKBIE, AMPD3, NINJ1, IL1RN, NFKB2, CD274, SLC15A3, ADORA2A, CCR5, NIPAL4, CTSZ, IL27,
TNF, IL10, MMP9, RAB7B, TNFSF9, IER3, ZC3H12A, SLAMF1, CD68, PFKFB3, FTL, CXCL3, SQOR, RNF19B, CTSB, LGMN, GPR132, SIGLEC1, CCRL2, TICAM1, SOCS1, RELB, C1QA, DRAM1, ACOD1,
CCL3L3, TRIP10, GRAMD1A, IRF5, BCL3, RNASE1, KCNN4, SOCS3, METRNL, LILRB2, LILRB1, DHX58, EPOP, IL1B, CTSL, TNIP3, NFKB1, LACTB, LILRB5, CCL3, CD80, CEBPB, C1QC, NEURL3, CH507-9B2.1,
TNFAIP2, MAN2B1, GRN, FOLR2, PIM3, IRAK2, TNFRSF1B, PILRA, SOD2, DUSP5, CCL2, IL15RA, EMILIN2, FCGRT, TMEM51, SEMA6B, PTPN1, TSPAN33, FTH1, SERPINB2, IFI30, CYP27B1, STAB1, NPC2, KMO,
CD163, FLVCR2, NR1H3, SLC43A2, OASL, ARHGAP31, ACP5, CREG1, GM2A, ATF5, INSIG1, FFAR3, CLEC5A, SPSB1, TYMP, TOM1, SLC43A3, LHFPL2, CYP1B1, PIK3R5, PLA2G7, PLEKHO1, TPRA1, COXFA4L3, MOB3C,
CAPG, BATF, TNFAIP8, CLCF1, USP12, ABTB2, DUSP2, ADPRH, FCAMR, EBI3, CHMP4B, GPR137B, WI2-1896O14.1, PPIF, RFTN1, IL4I1, SGPP2, SIRPA, OSCAR, CD83, CXCL8, FUCA1, RASL11A, P2RY6, ABCD1,
ISG15, VSIG4, MAPKAPK2, IFIH1, CHST7, PTGS2, LAMP1, PSAP, GADD45B, PLEKHO2, OSGIN1, DOT1L, TYROBP, FNIP2, OGFR, IFI35, CDKN1A, KCNK13, IFNGR2, CTSD, SLC49A3, CD14, ACP2, PML, STAT5A,
IL6, UNC93B1, PLD3, CTD-2192J16.22, BCL2A1, CMKLR1, SBNO2, MGAT1, GRINA, PLEKHM2, IL10RA, FPR3, AHRR, GSDME, LGALS9, TNFRSF14, RGL1, RAB20, CMPK2, HELZ2, PTX3, HMOX1, CSF1R, LAP3, SIGLEC9,
FMNL3, FCER1G, MYO9B, IFIT3, NPL, IRF7, ARID5A, MREG, TREM2, VAV1, RP11-12A2.1, PI4K2A, DTX2, CD4, RASSF4, NEK6, STX4, MAP2K3, PDGFB, GADD45G, CSF3, HCK, TSPAN4, LY96, PDCD1LG2,
CCL3L1, PTGIR, STX11, RSAD2, ISG20, ZNFX1, BATF2, ETV3L, FAM20C, PKD2L1, ZMYND15, MCOLN2, GPR68, ATP13A3, SLAMF8, VAC14, LITAF, CTSH, CXCL16, TMEM106A, ATF3, CXCL2, TLR2, FERMT3, PSTPIP2,
LILRA3, RAPGEF1, GBP1, SMAD7, C3AR1, SRXN1, HLA-DRB1, MMP14, PIK3AP1, CCR1, EHD4, DSE, TM4SF19-DYNLT2B, TXN, ENG, RAB35, TRIM25, CXCL1, B4GALT5, MX1, ELL, MYO1G, NECTIN2, SLC25A28, LAPTM5,
P2RX7, PARP12, MS4A4A, ABHD12, MAFG, TSLP, ARHGAP10, GPR31, CSF1, ZNRF2, RHOG, GBP2, ACSL1, SLC39A8, RP11-443P15.2, VMO1, CXCL11, TMEM150B, TFEC, XXBAC-BPG116M5.17, OAS2, SLC7A11, SLC26A11, CD86, HEXB
